Gene set: abnormal embryonic tissue morphology
Species: Mus musculus (genes given as human orthologs)
Database: Harmonizome dataset MPO Gene-Phenotype Associations
Description: any structural anomaly or development of any embryonic tissue resulting in morphological abnormality (Mammalian Phenotype Ontology, MP_0002085)
Link: http://www.informatics.jax.org/searches/Phat.cgi?id=MP:0002085
Set type: phenotype
Association: gene-phenotype associations from phenotyping studies of knockout mice
Measurement: association by various assays depending on phenotype

Genes (729):
ABI1, ACVR1, ACVR1B, ACVRL1, ADAM10, ADAM17, ADAMTS20, ADGRA2, ADNP, AFDN, AGO2, AIFM1, AKAP13, ALDH1A2, ALDH1A3, ALKBH1, ALX1, ALX3, ALX4, AMBRA1, AMER1, AMHR2, AMN, AMT, ANKRD17,
APAF1, APC, APH1A, AR, ARC, ARFRP1, ARHGAP35, ARID1A, ARID3B, ARL13B, ARNT, ATAD3A, ATMIN, ATP2C1, ATP6V0C, AURKB, AXIN1, AXIN2, B9D1, BARD1, BAZ1B, BBS4, BCL10, BCOR, BIRC5,
BMP1, BMP2, BMP4, BMP5, BMP7, BMPR1A, BMPR2, BPTF, BRCA1, BRCA2, BRD1, BRD2, BRK1, BRWD3, C2CD3, CACNA1C, CALR, CASP8, CASP9, CCDC160, CCM2, CCNF, CDC42, CDH1, CDH2,
CDH5, CDON, CECR2, CELSR1, CENPA, CFL1, CHD7, CHD8, CHMP5, CHRD, CHTOP, CHUK, CITED2, CNBP, COL2A1, COMMD1, COPS2, COPS3, COPS5, COQ7, CORO1C, COX17, CRB2, CREBBP, CRIPTO,
CSE1L, CSK, CSNK2A1, CTBP2, CTDNEP1, CTNNA1, CTNNB1, CUBN, CUL1, CUL4B, CUX2, CYFIP1, CYP26A1, CYP26B1, DAB2, DACT1, DAD1, DAG1, DAXX, DCHS1, DCTN1, DDX11, DEAF1, DHX9, DISP1,
DKK1, DLC1, DLG1, DLL1, DLL3, DLL4, DLX5, DLX6, DMBT1, DMRT2, DNM1L, DNMT1, DNMT3B, DNMT3L, DPH1, DPH3, DRAP1, DSP, DVL2, DYNC2LI1, DZIP1, E4F1, ECE1, ECSIT, EDN1,
EDN3, EDNRA, EFNA5, EFNB2, EGR2, EHMT1, EHMT2, EIF4G2, ELF5, ELOA, ELP1, EMX2, EN1, ENG, ENPP2, EOMES, EP300, EP400, EPB41L5, EPCAM, EPHA2, ERBB3, ERF, ESR1, ESRRB,
ETV2, EVX1, EXOC4, EXT1, EXT2, EYA1, EZH2, F2, F2R, F3, F5, FAT4, FBLN1, FBXL5, FBXW7, FDFT1, FEN1, FERD3L, FERMT2, FGF10, FGF16, FGF3, FGF8, FGFR1, FGFR2,
FKBP1A, FKBP8, FKTN, FLCN, FLRT3, FN1, FNTB, FOLR1, FOXA2, FOXB1, FOXC1, FOXC2, FOXD3, FOXF1, FOXG1, FOXH1, FOXI3, FOXN1, FOXO1, FOXP4, FREM2, FRS2, FSTL1, FURIN, FUZ,
FXN, FZD3, G6PD, GAS1, GATA1, GATA3, GATA4, GATA6, GATAD2A, GBX2, GCLC, GCM1, GCM2, GDF3, GFRA1, GINS1, GJB2, GLI2, GLI3, GLMN, GLRX3, GNB1, GNPNAT1, GPI, GPR161,
GPX4, GRB2, GREM1, GRHL2, GRHL3, GRIP1, GTF2I, GTF2IRD1, HAND1, HAND2, HAS2, HDAC7, HECTD1, HES1, HES7, HESX1, HGS, HHAT, HHEX, HHIP, HIF1A, HIPK1, HIPK2, HIRA, HLA-DOA,
HNF1B, HNF4A, HNRNPU, HOXA1, HOXA2, HOXA3, HOXB1, HOXB13, HOXB2, HOXD13, HSBP1, HSD17B12, HSD17B7, HSP90AB1, HSP90B1, HTT, HUS1, HUWE1, IFT122, IFT140, IFT172, IFT25, IFT38, IFT54, IFT57,
IFT88, ILK, INCENP, INHBA, INPP5E, INTU, IPMK, ISL1, ITGA5, ITGAV, ITGB1, ITGB8, ITPK1, JAG1, JAG2, JARID2, JUN, KAT2A, KAT6A, KAT7, KCNH2, KDM1A, KDM2B, KDM6A, KDM8,
KDR, KIAA0586, KIAA1217, KIF3A, KIF3B, KIF7, KIT, KITLG, KLF2, KMT2A, KMT2B, KRAS, KRIT1, LAMA5, LAMC1, LAMTOR2, LARP7, LASP1, LATS2, LBX1, LDB1, LEFTY2, LEP, LFNG, LHX1,
LIAS, LIMS1, LLGL1, LMO2, LMO4, LMX1A, LMX1B, LRP2, LRP4, LRP6, LTBP1, LUZP1, LZTS2, MACF1, MAD2L1, MAFB, MAP2K1, MAP3K4, MAP3K7, MAP4K4, MAPK7, MARCKS, MARCKSL1, MAX, MBD4,
MBTPS1, MDFI, MDGA2, MDM2, MDM4, MECOM, MED1, MED12, MED24, MED31, MEF2C, MEN1, MESD, MESP1, MESP2, METAP2, MGAT1, MIB1, MIXL1, MKS1, MNAT1, MRTFB, MSGN1, MSX1, MTHFD1,
MTHFD1L, MTOR, MTTP, MYC, MYCN, MYF5, MYF6, MYH9, MYL1, NAT1, NBN, NCAPG2, NCKAP1, NCSTN, NF1, NF2, NFATC1, NFE2L1, NKX2-5, NKX3-2, NLE1, NOA1, NODAL, NOG, NOTCH1,
NOTO, NPM2, NR2F2, NR4A3, NR5A1, NR5A2, NR6A1, NRARP, NRP1, NSD1, NUMB, NUP133, NUP50, NUSAP1, OFD1, OPA1, OSR1, OTULIN, OTX2, OVOL2, P4HA1, PAK2, PAK4, PALB2, PALLD,
PATZ1, PAX1, PAX2, PAX3, PAX8, PAX9, PAXIP1, PBX1, PCSK6, PDGFC, PDGFRA, PDPK1, PELO, PES1, PGAP1, PHACTR4, PHGDH, PHOX2B, PIK3C3, PIK3CA, PIP5K1C, PISD, PITX1, PITX2, PKD1,
PKNOX1, PLAGL1, PLK4, PLOD3, PLPP3, PLXNB2, PLXND1, PMM2, PNPLA6, POFUT1, POFUT2, POGLUT1, POR, PORCN, PPM1B, PPP1R8, PPP2CA, PPRC1, PRDM1, PRICKLE1, PRKAR1A, PRKCI, PRMT1, PRRX1, PSEN1,
PTCH1, PTEN, PTF1A, PTK2, PTK7, PTPMT1, PTPN11, PTPN12, PTPN9, PXN, QKI, RAB23, RAC1, RAD17, RAD51, RAD51D, RAD54L2, RAD9A, RAD9B, RAF1, RANGAP1, RAPGEF1, RAPGEF2, RASA1, RAX,
RBBP8, RBL2, RBM12, RBM3, RC3H1, RDH10, RECK, RERE, REST, RET, REV3L, RFX4, RGMA, RHEB, RIPPLY2, RIPPLY3, RNASEH2B, RNF111, RNF2, ROBO3, ROR2, RPGRIP1L, RPL38, RPS7, RRN3,
RSPO2, RTEL1, RTTN, RUNX1, RXRA, RYBP, S100A8, SALL2, SALL4, SATB2, SBDS, SCARB1, SCN5A, SCRIB, SCUBE1, SCX, SEC24B, SEMA3E, SERPINB5, SERPINH1, SESTD1, SETD2, SF3B2, SFN, SHB,
SHH, SHROOM3, SIRT1, SIX1, SIX3, SKI, SLC25A19, SLC31A1, SLC34A2, SLC40A1, SLC8A1, SMAD1, SMAD2, SMAD4, SMAD5, SMAD7, SMARCC1, SMN1, SMO, SNAI1, SNX13, SOWAHB, SOX10, SOX17, SOX2,
SOX9, SP1, SP2, SP8, SPINT2, SPTAN1, SRD5A3, SRF, SS18, SSBP3, STAT3, STIL, STIP1, STK11, STRAP, SUFU, SUPV3L1, SUZ12, SYF2, TACC3, TAF10, TAL1, TBC1D32, TBX1, TBX15,
TBX18, TBX2, TBX3, TBX4, TBX6, TBXT, TCF15, TCF7L1, TCF7L2, TCOF1, TCTN1, TCTN2, TDG, TEK, TENM4, TERC, TFAM, TFAP2A, TFAP2C, TFB1M, TFRC, TGFB1, TGFB2, TGFBR1, THBD,
TJP2, TLN1, TLX2, TMED2, TMEM107, TMEM231, TMEM67, TMOD1, TNNT2, TP53BP2, TP63, TPT1, TRAF4, TRAIP, TRIM28, TRIM33, TRIM71, TRPM6, TRRAP, TSC1, TSC2, TSG101, TSIX, TTBK2, TTC21B,
TTN, TULP3, TWIST1, TWSG1, TXN2, TXNRD1, UBA3, UBR2, UBR5, UGCG, UGDH, UHRF1, UNC5B, USP9X, VANGL2, VCL, VEGFA, VEZF1, VHL, VPS26A, VPS41, WASF2, WASL, WDPCP, WDR19,
WDR35, WLS, WNT1, WNT3, WNT3A, WNT4, WNT5A, WNT7A, WNT9B, WT1, XBP1, XIST, XRCC1, XRCC2, YAP1, YBX1, YY1, ZBTB17, ZDHHC15, ZEB1, ZEB2, ZFP36L1, ZFR, ZIC2, ZIC3,
ZIC5, ZMIZ1, ZNF148, ZNRF3
